Disease: childhood absence epilepsy
Species: Rattus norvegicus
Database: Rat Genome Database disease ontology annotations
Description: A childhood electroclinical syndrome that is characterized by brief and frequent absence seizures in children with age of onset between four and ten years.
Identifier: DOID:1825
Synonyms: akinetic petit mal; atonic absence seizure; atypical absence epilepsy; childhood absence epilepsies; minor epilepsies; Minor Epilepsy
Parent terms: is a childhood electroclinical syndrome
Child terms with annotated genes: Childhood Absence Epilepsy 6 (1); Childhood Absence Epilepsy 5 (1); Childhood Absence Epilepsy 1 (1); Childhood Absence Epilepsy 2 (1); Idiopathic Generalized Epilepsy 13 (1)
Evidence codes: IAGP association of genotype and phenotype; IEP expression pattern; IMP mutant phenotype; ISO sequence orthology

Genes annotated directly (21):
- Cacna1a (calcium voltage-gated channel subunit alpha1 A): IAGP PMID:17196942; ISO from CTD PMID:17196942
- Cacna1a<gry>: IAGP PMID:17196942
- Cacna1h (calcium voltage-gated channel subunit alpha1 H): ISO from CTD; ISO PMID:12891677; ISO from ClinVar PMID:25741868
- Cacna2d2 (calcium voltage-gated channel auxiliary subunit alpha2delta 2): ISO from CTD PMID:14660671
- Cacng2 (calcium voltage-gated channel auxiliary subunit gamma 2): IEP PMID:18556211
- Cacng3 (calcium voltage-gated channel auxiliary subunit gamma 3): ISO PMID:11904235
- Efhc1 (EF-hand domain containing 1): ISO from CTD
- Gabra1 (gamma-aminobutyric acid type A receptor subunit alpha 1): ISO from ClinVar PMID:16199547
- Gabra6 (gamma-aminobutyric acid type A receptor subunit alpha6): ISO from ClinVar PMID:28492532
- Gabrb3 (gamma-aminobutyric acid type A receptor subunit beta 3): ISO PMID:16835263; ISO from CTD PMID:18514161
- Gabrg2 (gamma-aminobutyric acid type A receptor subunit gamma 2): ISO PMID:12117362
- Glud1 (glutamate dehydrogenase 1): IEP PMID:10975907
- Grik1 (glutamate ionotropic receptor kainate type subunit 1): ISO PMID:9259378
- Hcn1 (hyperpolarization-activated cyclic nucleotide-gated potassium channel 1): IEP PMID:15182313
- Htr7 (5-hydroxytryptamine receptor 7): IMP PMID:15050708
- Jrk (Jrk helix-turn-helix protein): ISO from CTD PMID:11463517
- Kcnk9 (potassium two pore domain channel subfamily K member 9): ISO from CTD PMID:15781965
- Lgi4 (leucine-rich repeat LGI family, member 4): ISO PMID:14505228
- Mmp9 (matrix metallopeptidase 9): IEP PMID:20303372
- Scn1b (sodium voltage-gated channel beta subunit 1): ISO from ClinVar PMID:25741868
- Slc2a1 (solute carrier family 2 member 1): onset, ISO PMID:26537434
